negative regulation of tumor necrosis factor production (GO:0032720)
Rattus norvegicus, miEAA, GO Annotations indirect mature

microRNAs (18):
rno-miR-206-3p, rno-miR-200a-3p, rno-miR-200a-5p, rno-miR-199a-5p, rno-miR-200b-5p, rno-miR-30e-5p, rno-miR-140-5p, rno-miR-203a-3p, rno-miR-34a-5p, rno-miR-181c-5p, rno-miR-150-5p, rno-miR-1-3p, rno-miR-9a-5p, rno-miR-200c-5p, rno-miR-138-5p, rno-miR-27a-3p, rno-miR-93-5p, rno-miR-320-3p
